Gene set: PSMC3
Species: Homo sapiens
Database: Enrichr library BioPlex 2017
Set type: proteins that physically interact with the named protein or belong to its complex
Resource: http://bioplex.hms.harvard.edu/

Genes (74):
ADRM1 ARHGEF1 ATG16L1 CCDC40 CCDC74B CCDC92 CHD8 CXXC1 E2F6 EIF2AK4 EIF2D ELF2 FAM117B FBXO28 FLYWCH2 GARS1 GTF2F1 KAT14 KIF1A KIF1B KXD1 L3MBTL2 LIN54 LRIF1 MAP3K7
MARK4 MAVS MBIP MEX3D MGA MPRIP NEDD1 NFRKB PARD3 PEX6 PHF19 PMS1 PSMB3 PSMB9 PSMC1 PSMC2 PSMC4 PSMC5 PSMC6 PSMD1 PSMD10 PSMD12 PSMD2 PSMD5 PSMD6
PSMD7 PSMD9 RAI14 RASSF7 RNASEH2C RPL23 SACK1D SCML1 SLMAP SPATS2 STKLD1 TAB1 TADA2A TBC1D2B TPD52L1 TRAF4 TRMO TSEN15 TSR3 UBXN1 UCHL5 YEATS2 ZFAND2B ZZZ3
